Keratocystic Odontogenic Tumor
Homo sapiens, DisGeNET, all sources

UMLS: C1708604
Class: Neoplastic Process

Score 0.1 to 0.3 (3):
- PTCH1 (patched 1)
- SUFU (SUFU negative regulator of hedgehog signaling)
- PTCH2 (patched 2)

Score below 0.1, mostly text-mined (56):
- TP53 (tumor protein p53)
- BCL2 (BCL2 apoptosis regulator)
- BRAF (B-Raf proto-oncogene, serine/threonine kinase)
- GLI1 (GLI family zinc finger 1)
- HIF1A (hypoxia inducible factor 1 subunit alpha)
- MT-CO2 (mitochondrially encoded cytochrome c oxidase II)
- PTGS2 (prostaglandin-endoperoxide synthase 2)
- WNT1 (Wnt family member 1)
- MTCO2P12 (MT-CO2 pseudogene 12)
- BMP4 (bone morphogenetic protein 4)
- CALB2 (calbindin 2)
- CASP3 (caspase 3)
- RUNX2 (RUNX family transcription factor 2)
- CDK2 (cyclin dependent kinase 2)
- CDKN1A (cyclin dependent kinase inhibitor 1A)
- CDKN2A (cyclin dependent kinase inhibitor 2A)
- CCN2 (cellular communication network factor 2)
- CTNNB1 (catenin beta 1)
- FGF8 (fibroblast growth factor 8)
- FHIT (fragile histidine triad diadenosine triphosphatase)
- GLI2 (GLI family zinc finger 2)
- HSPG2 (heparan sulfate proteoglycan 2)
- IFI27 (interferon alpha inducible protein 27)
- CCN1 (cellular communication network factor 1)
- IL1A (interleukin 1 alpha)
- IL1B (interleukin 1 beta)
- MME (membrane metalloendopeptidase)
- MMP1 (matrix metallopeptidase 1)
- NFATC1 (nuclear factor of activated T cells 1)
- NOTCH1 (notch receptor 1)
- PCNA (proliferating cell nuclear antigen)
- PI3 (peptidase inhibitor 3)
- MAPK10 (mitogen-activated protein kinase 10)
- PSMD9 (proteasome 26S subunit, non-ATPase 9)
- RB1 (RB transcriptional corepressor 1)
- RPE65 (retinoid isomerohydrolase RPE65)
- SOX2 (SRY-box transcription factor 2)
- TEAD4 (TEA domain transcription factor 4)
- UVRAG (UV radiation resistance associated)
- FZD3 (frizzled class receptor 3)
- TP63 (tumor protein p63)
- TCEAL1 (transcription elongation factor A like 1)
- ZNRD2 (zinc ribbon domain containing 2)
- PDPN (podoplanin)
- DCTN6 (dynactin subunit 6)
- HPSE (heparanase)
- CKAP4 (cytoskeleton associated protein 4)
- NSG1 (neuronal vesicle trafficking associated 1)
- TMED7 (transmembrane p24 trafficking protein 7)
- MTDH (metadherin)
- TICAM2 (TIR domain containing adaptor molecule 2)
- MIR15A (microRNA 15a)
- MIR16-1 (microRNA 16-1)
- H3P16 (H3 histone pseudogene 16)
- TMED7-TICAM2 (TMED7-TICAM2 readthrough)
- H3P23 (H3 histone pseudogene 23)
